Oguchi disease-2
Danio rerio, Alliance of Genome Resources disease annotations

A congenital stationary night blindness characterized by congenital static night blindness, a golden or gray-white discoloration of the fundus that disappears in the dark-adapted state and typically normal function of all other visual functions that has material basis in homozygous mutation in the GRK1 gene on chromosome 13q34.

Identifier: DOID:0110713
Synonyms: congenital stationary night blindness Oguchi type 2; CSNBO2; GRK1-RELATED DISORDERS
Parent terms: is a congenital stationary night blindness; is a autosomal recessive disease
Evidence codes: IEA electronic annotation

Associated genes (1):
- grk1a (G protein-coupled receptor kinase 1 a): implicated via orthology, IEA based on GRK1 (Hsa), Grk1 (Mmu)
